GO term: Golgi to plasma membrane transport
Species: Mus musculus
Database: Gene Ontology annotations
Description: The directed movement of substances from the Golgi to the plasma membrane in transport vesicles that move from the trans-Golgi network to the plasma membrane. Golgi to plasma membrane transport precedes exocytosis.
Identifier: GO:0006893
Synonyms: Golgi to plasma membrane vesicle-mediated transport
Parent terms: is a post-Golgi vesicle-mediated transport; is a vesicle-mediated transport to the plasma membrane
Child terms with annotated genes: Golgi to plasma membrane protein transport (36); trans-Golgi to periciliary membrane compartment transport (1)
Aspect: biological process
Evidence codes: IBA biological aspect of ancestor; IEA electronic annotation; IMP mutant phenotype; ISO sequence orthology; ISS sequence or structural similarity; TAS traceable author statement

Genes annotated directly (17):
- Arf1 (ARF GTPase 1): involved in, ISO
- Arfgef2 (ARF guanine nucleotide exchange factor 2): involved in, ISS; IBA; IEA; ISO
- Arl3 (ADP-ribosylation factor-like 3): involved in, IMP PMID:25405894
- Ccdc93 (coiled-coil domain containing 93): involved in, IBA; IEA; ISO
- Chic2 (cysteine-rich hydrophobic domain 2): acts upstream of or within, TAS PMID:11257495
- Cttn (cortactin): involved in, ISO
- Dnm2 (dynamin 2): involved in, ISO
- Exoc6 (exocyst complex component 6): involved in, IEA
- Exoc6b (exocyst complex component 6B): involved in, IEA
- Gga1 (golgi associated, gamma adaptin ear containing, ARF binding protein 1): involved in, IMP PMID:25405894; IBA; IEA
- Llgl1 (LLGL1 scribble cell polarity complex component): involved in, ISS; IBA; ISO
- Rab10 (RAB10, member RAS oncogene family): involved in, ISS; ISO
- Rabep1 (rabaptin, RAB GTPase binding effector protein 1): involved in, IMP PMID:25405894; IBA
- Sec16a (SEC16 homolog A, endoplasmic reticulum export factor): involved in, ISS; IEA; ISO
- Sort1 (sortilin 1): involved in, IMP (has input Slc2a4; occurs in adipocyte) PMID:15992544; IEA; ISO
- Steap2 (six transmembrane epithelial antigen of prostate 2): involved in, ISS; IEA; ISO
- Tm9sf4 (transmembrane 9 superfamily member 4): acts upstream of or within positive effect, ISS; ISO | acts upstream of positive effect, ISS; ISO

Genes annotated directly: involved in, IEA; ISO (6):
Ccdc22, Commd1, Exoc2, Exoc4, Rab13, Vps35l

Genes annotated directly: acts upstream of or within, ISO (5):
Rnf115, Ywhae, Gdi1, Akt1, Golga7

Genes annotated directly: involved in, IBA (7):
Gga2, Stxbp5, Exoc1, Exoc8, Gga3, Llgl2, Stxbp5l

Further genes annotated to more specific terms (31):
- Amn (amnionless)
- Ank3 (ankyrin 3, epithelial)
- Arfrp1 (ARF related protein 1)
- Bbs1 (Bardet-Biedl syndrome 1)
- Bbs2 (Bardet-Biedl syndrome 2)
- Blzf1 (basic leucine zipper nuclear factor 1)
- Cep19 (centrosomal protein 19)
- Golga4 (golgin A4)
- Golph3 (golgi phosphoprotein 3)
- Golph3l (golgi phosphoprotein 3-like)
- Kif13a (kinesin family member 13A)
- Krt18 (keratin 18)
- Lpar1 (lysophosphatidic acid receptor 1)
- Macf1 (microtubule-actin crosslinking factor 1)
- Nsf (N-ethylmaleimide sensitive fusion protein)
- Optn (optineurin)
- Phaf1 (phagosome assembly factor 1)
- Prepl (prolyl endopeptidase-like)
- Rab11a (RAB11A, member RAS oncogene family)
- Rab11fip3 (RAB11 family interacting protein 3 (class II))
- Rab26 (RAB26, member RAS oncogene family)
- Rab31 (RAB31, member RAS oncogene family)
- Rab34 (RAB34, member RAS oncogene family)
- Sptbn1 (spectrin beta, non-erythrocytic 1)
- Sys1 (SYS1 Golgi-localized integral membrane protein homolog (S. cerevisiae))
- Vamp2 (vesicle-associated membrane protein 2)
- Vamp3 (vesicle-associated membrane protein 3)
- Vamp4 (vesicle-associated membrane protein 4)
- Vamp5 (vesicle-associated membrane protein 5)
- Vamp7 (vesicle-associated membrane protein 7)
- Wdr44 (WD repeat domain 44)
